Organism: Homo sapiens
Source: miEAA, GO Annotations indirect mature

microRNAs (177):
hsa-let-7f-2-3p, hsa-miR-101-3p, hsa-miR-1185-1-3p, hsa-miR-1185-2-3p, hsa-miR-1202, hsa-miR-1226-3p, hsa-miR-1228-3p, hsa-miR-1238-3p, hsa-miR-124-3p, hsa-miR-1255b-2-3p, hsa-miR-1277-5p, hsa-miR-1278, hsa-miR-1281, hsa-miR-1285-3p, hsa-miR-129-5p, hsa-miR-1298-3p, hsa-miR-1306-5p, hsa-miR-133a-5p, hsa-miR-138-5p, hsa-miR-144-3p, hsa-miR-150-5p, hsa-miR-151a-3p, hsa-miR-190a-3p, hsa-miR-1915-3p, hsa-miR-192-5p,
hsa-miR-1976, hsa-miR-2276-5p, hsa-miR-26b-5p, hsa-miR-3124-3p, hsa-miR-3126-3p, hsa-miR-3140-3p, hsa-miR-3177-5p, hsa-miR-3183, hsa-miR-3184-5p, hsa-miR-3187-5p, hsa-miR-329-3p, hsa-miR-335-5p, hsa-miR-338-3p, hsa-miR-342-3p, hsa-miR-34a-5p, hsa-miR-34c-5p, hsa-miR-362-3p, hsa-miR-365a-5p, hsa-miR-365b-5p, hsa-miR-3663-5p, hsa-miR-3692-5p, hsa-miR-377-3p, hsa-miR-3924, hsa-miR-3945, hsa-miR-410-3p,
hsa-miR-411-5p, hsa-miR-423-5p, hsa-miR-4253, hsa-miR-4279, hsa-miR-4283, hsa-miR-4287, hsa-miR-4421, hsa-miR-4438, hsa-miR-4448, hsa-miR-4463, hsa-miR-4469, hsa-miR-448, hsa-miR-4499, hsa-miR-4505, hsa-miR-4513, hsa-miR-4530, hsa-miR-4659a-3p, hsa-miR-4659b-3p, hsa-miR-4666a-5p, hsa-miR-4685-3p, hsa-miR-4686, hsa-miR-4691-5p, hsa-miR-4699-5p, hsa-miR-4709-3p, hsa-miR-4719,
hsa-miR-4722-3p, hsa-miR-4723-3p, hsa-miR-4726-3p, hsa-miR-4731-5p, hsa-miR-4778-3p, hsa-miR-487b-3p, hsa-miR-491-3p, hsa-miR-493-5p, hsa-miR-498-5p, hsa-miR-5011-5p, hsa-miR-5089-5p, hsa-miR-510-3p, hsa-miR-513b-5p, hsa-miR-5189-5p, hsa-miR-5193, hsa-miR-5196-3p, hsa-miR-542-5p, hsa-miR-548a-5p, hsa-miR-548ab, hsa-miR-548ad-5p, hsa-miR-548ae-5p, hsa-miR-548ak, hsa-miR-548am-5p, hsa-miR-548ap-5p, hsa-miR-548aq-5p,
hsa-miR-548ar-5p, hsa-miR-548as-5p, hsa-miR-548au-5p, hsa-miR-548ay-5p, hsa-miR-548b-5p, hsa-miR-548bb-5p, hsa-miR-548c-5p, hsa-miR-548d-5p, hsa-miR-548h-5p, hsa-miR-548i, hsa-miR-548j-5p, hsa-miR-548n, hsa-miR-548o-5p, hsa-miR-548w, hsa-miR-548y, hsa-miR-5581-3p, hsa-miR-5589-5p, hsa-miR-559, hsa-miR-5699-3p, hsa-miR-5787, hsa-miR-582-3p, hsa-miR-586, hsa-miR-6071, hsa-miR-6085, hsa-miR-612,
hsa-miR-6131, hsa-miR-617, hsa-miR-619-5p, hsa-miR-634, hsa-miR-642a-5p, hsa-miR-6504-3p, hsa-miR-6506-5p, hsa-miR-660-3p, hsa-miR-670-3p, hsa-miR-6722-5p, hsa-miR-6727-3p, hsa-miR-6728-3p, hsa-miR-6747-3p, hsa-miR-6748-3p, hsa-miR-6749-3p, hsa-miR-6757-3p, hsa-miR-6758-5p, hsa-miR-6764-5p, hsa-miR-6768-5p, hsa-miR-6769b-3p, hsa-miR-6773-3p, hsa-miR-6778-3p, hsa-miR-6780a-3p, hsa-miR-6792-3p, hsa-miR-6813-5p,
hsa-miR-6814-5p, hsa-miR-6815-3p, hsa-miR-6817-3p, hsa-miR-6826-3p, hsa-miR-6840-3p, hsa-miR-6843-3p, hsa-miR-6848-3p, hsa-miR-6855-3p, hsa-miR-6856-5p, hsa-miR-6860, hsa-miR-6862-5p, hsa-miR-6867-3p, hsa-miR-6873-3p, hsa-miR-6875-3p, hsa-miR-6881-3p, hsa-miR-6892-3p, hsa-miR-6895-3p, hsa-miR-7110-3p, hsa-miR-7111-3p, hsa-miR-7113-3p, hsa-miR-7151-3p, hsa-miR-8064, hsa-miR-8485, hsa-miR-877-3p, hsa-miR-892b,
hsa-miR-922, hsa-miR-93-3p

microRNA set: glutamate receptor activity (GO:0008066)
